Marden-Walker syndrome
Homo sapiens, Orphanet rare diseases and associated genes

A rare developmental defect during embryogenesis characterized by multiple joint contractures (arthrogryposis), a mask-like face with blepharophimosis, micrognathia, high-arched or cleft palate, low-set ears, decreased muscular bulk, kyphoscoliosis and arachnodactyly.

Identifier: ORPHA:2461
Parent terms: is a Syndrome or malformation associated with head and neck malformations; is a Multiple congenital anomalies/dysmorphic syndrome-intellectual disability; is a Arthrogryposis multiplex congenita; is a Genetic multiple congenital anomalies/dysmorphic syndrome-intellectual disability; is a Genetic syndrome or malformation associated with head and neck malformations

Associated genes (1):
- PIEZO2 (piezo type mechanosensitive ion channel component 2): disease-causing germline mutation(s), PMID:24726473
